# D-myo-inositol (1,3,4)-trisphosphate biosynthesis

Organism: Homo sapiens
Source: Harmonizome dataset HumanCyc Pathways
Set type: pathway
Association: protein-pathway associations from curated pathways
Measurement: association by literature curation

Genes (15):
- INPP5A (inositol polyphosphate-5-phosphatase A)
- INPP5B (inositol polyphosphate-5-phosphatase B)
- INPP5D (inositol polyphosphate-5-phosphatase D)
- INPP5J (inositol polyphosphate-5-phosphatase J)
- INPP5K (inositol polyphosphate-5-phosphatase K)
- INPPL1 (inositol polyphosphate phosphatase like 1)
- IPMK (inositol polyphosphate multikinase)
- ITPKA (inositol-trisphosphate 3-kinase A)
- ITPKB (inositol-trisphosphate 3-kinase B)
- ITPKC (inositol-trisphosphate 3-kinase C)
- MINPP1 (multiple inositol-polyphosphate phosphatase 1)
- OCRL (OCRL inositol polyphosphate-5-phosphatase)
- PTEN (phosphatase and tensin homolog)
- SYNJ1 (synaptojanin 1)
- SYNJ2 (synaptojanin 2)

Link: http://humancyc.org/HUMAN/NEW-IMAGE?type=PATHWAY&object=PWY-6364
